MP:0002862 altered righting response
Mus musculus, Enrichr library MGI Mammalian Phenotype 2017

Set type: genes associated with a phenotype

Genes (14):
- Aadat (aminoadipate aminotransferase)
- Clcn1 (chloride channel, voltage-sensitive 1)
- Efnb3 (ephrin B3)
- Eml1 (echinoderm microtubule associated protein like 1)
- Foxp2 (forkhead box P2)
- Gabrb3 (GABRB3, gamma-aminobutyric acid type A receptor subunit beta 3)
- Glra1 (glycine receptor, alpha 1 subunit)
- Lmx1a (LIM homeobox transcription factor 1 alpha)
- Nlgn3 (neuroligin 3)
- Nox3 (NADPH oxidase 3)
- Npy1r (neuropeptide Y receptor Y1)
- Npy2r (neuropeptide Y receptor Y2)
- Tlr3 (toll-like receptor 3)
- Trpv1 (transient receptor potential cation channel, subfamily V, member 1)
